Thyroid_gland (part 3 of 4)
Homo sapiens, Enrichr library Jensen TISSUES

Set type: genes or proteins expressed in a tissue or cell type
Resource: http://tissues.jensenlab.org/

Genes, continued:
MRPS24 MRPS25 MRPS26 MRPS27 MRPS28 MRPS30 MRPS31 MRPS33 MRPS34 MRPS35 MRPS5 MRPS6 MRPS7 MRPS9 MRRF MRS2 MRTFA MRTFB MRTO4 MS4A10 MS4A13 MS4A2 MS4A4A MS4A6A MS4A7
MSANTD2 MSANTD3-TMEFF1 MSANTD4 MSH2 MSH3 MSH5 MSH6 MSI2 MSL1 MSL2 MSL3 MSLN MSMB MSMO1 MSMP MSN MSR1 MSRA MSRB1 MSRB2 MSRB3 MST1 MST1R MSTO1 MT-ATP6
MT-ATP8 MT-CO1 MT-CO2 MT-CO3 MT-CYB MT-ND1 MT-ND2 MT-ND3 MT-ND4 MT-ND4L MT-ND5 MT-ND6 MT1A MT1E MT1F MT1G MT1H MT1M MT1X MT2A MT3 MT4 MTA1 MTA2 MTA3
MTAP MTARC1 MTARC2 MTBP MTCH1 MTCH2 MTCL1 MTCL2 MTCL3 MTCP1 MTDH MTERF1 MTERF2 MTERF3 MTERF4 MTF1 MTF2 MTFMT MTFP1 MTFR1 MTFR1L MTFR2 MTG1 MTG2 MTHFD1
MTHFD1L MTHFD2 MTHFD2L MTHFR MTHFS MTHFSD MTIF2 MTIF3 MTM1 MTMR1 MTMR10 MTMR11 MTMR12 MTMR14 MTMR2 MTMR3 MTMR4 MTMR6 MTMR7 MTMR9 MTNAP1 MTO1 MTOR MTPAP MTPN
MTR MTRES1 MTREX MTRF1 MTRF1L MTRFR MTRR MTSS1 MTSS2 MTURN MTUS1 MTUS2 MTX1 MTX2 MTX3 MUC1 MUC12 MUC15 MUC19 MUC20 MUC3A MUC7 MUL1 MUM1 MUS81
MUSTN1 MUTYH MVB12A MVB12B MVD MVK MVP MX1 MX2 MXD1 MXD4 MXI1 MXRA5 MXRA7 MXRA8 MYADM MYADML2 MYBBP1A MYBL1 MYBL2 MYBPC1 MYBPC2 MYC MYCBP MYCBP2
MYCBPAP MYCL MYCT1 MYD88 MYDGF MYEF2 MYEOV MYG1 MYH1 MYH10 MYH11 MYH14 MYH2 MYH6 MYH7 MYH7B MYH9 MYL1 MYL10 MYL11 MYL12A MYL12B MYL2 MYL4 MYL5
MYL6 MYL6B MYL7 MYL9 MYLIP MYLK MYLK3 MYMK MYNN MYO10 MYO15A MYO16 MYO18A MYO18B MYO19 MYO1B MYO1C MYO1D MYO1E MYO1F MYO5A MYO5B MYO5C MYO6 MYO7A
MYO7B MYO9A MYO9B MYOC MYOCD MYOD1 MYOF MYOM1 MYOM2 MYOT MYOZ1 MYRF MYRIP MYSM1 MYT1 MZB1 MZF1 MZT1 MZT2A MZT2B N4BP1 N4BP2 N4BP2L1 N4BP2L2 NAA10
NAA11 NAA15 NAA16 NAA20 NAA25 NAA30 NAA35 NAA38 NAA40 NAA50 NAA60 NAA80 NAAA NAALADL1 NAALADL2 NAB1 NAB2 NABP1 NABP2 NACA NACC1 NACC2 NADK NADK2 NADSYN1
NAE1 NAF1 NAGA NAGK NAGLU NAGPA NAGS NAIF1 NAIP NALCN NALF2 NAMPT NAMPTP1 NANOG NANOS1 NANOS3 NANP NANS NAP1L1 NAP1L2 NAP1L3 NAP1L4 NAP1L5 NAP1L6P NAPA
NAPB NAPEPLD NAPG NAPRT NARF NARS1 NARS2 NASP NAT1 NAT10 NAT14 NAT16 NAT9 NATD1 NAV1 NAV2 NAV3 NAXD NAXE NBAS NBEA NBEAL1 NBEAL2 NBL1 NBN
NBPF11 NBPF12 NBPF14 NBPF15 NBPF20 NBPF3 NBR1 NCALD NCAM1 NCAM2 NCAPD2 NCAPD3 NCAPG NCAPG2 NCAPH2 NCBP1 NCBP2 NCBP3 NCDN NCEH1 NCF1 NCF2 NCF4 NCK1 NCK2
NCKAP1 NCKAP1L NCKAP5L NCKIPSD NCLN NCMAP NCOA1 NCOA2 NCOA3 NCOA4 NCOA5 NCOA6 NCOA7 NCOR1 NCOR2 NCR2 NCR3LG1 NCS1 NCSTN NDC1 NDE1 NDEL1 NDFIP1 NDFIP2 NDN
NDOR1 NDRG1 NDRG2 NDRG3 NDRG4 NDST1 NDST2 NDUFA1 NDUFA10 NDUFA11 NDUFA12 NDUFA13 NDUFA2 NDUFA3 NDUFA5 NDUFA6 NDUFA7 NDUFA8 NDUFA9 NDUFAB1 NDUFAF1 NDUFAF2 NDUFAF3 NDUFAF4 NDUFAF5
NDUFAF6 NDUFAF7 NDUFAF8 NDUFB1 NDUFB10 NDUFB11 NDUFB2 NDUFB3 NDUFB4 NDUFB5 NDUFB6 NDUFB7 NDUFB8 NDUFB9 NDUFC1 NDUFC2 NDUFS1 NDUFS2 NDUFS3 NDUFS4 NDUFS5 NDUFS6 NDUFS7 NDUFS8 NDUFV1
NDUFV2 NDUFV3 NEB NEBL NECAB1 NECAB3 NECAP1 NECAP2 NECTIN1 NECTIN2 NECTIN3 NECTIN4 NEDD1 NEDD4 NEDD4L NEDD8 NEDD9 NEGR1 NEIL1 NEIL2 NEK1 NEK11 NEK2 NEK3 NEK4
NEK6 NEK7 NEK8 NEK9 NELFA NELFB NELFCD NELFE NELL2 NEMF NEMP1 NEMP2 NENF NEO1 NES NET1 NETO2 NEU1 NEU2 NEU3 NEU4 NEURL1B NEURL2 NEURL4 NEXMIF
NEXN NF1 NF2 NFAM1 NFASC NFAT5 NFATC1 NFATC2 NFATC2IP NFATC3 NFATC4 NFE2L1 NFE2L2 NFE2L3 NFIA NFIB NFIC NFIL3 NFIX NFKB1 NFKB2 NFKBIA NFKBIB NFKBID NFKBIE
NFKBIZ NFRKB NFS1 NFU1 NFX1 NFXL1 NFYA NFYB NFYC NGDN NGFR NGLY1 NGRN NHEJ1 NHERF1 NHERF2 NHLRC2 NHLRC3 NHP2 NHSL1 NHSL2 NHSL3 NIBAN1 NIBAN2 NICN1
NID1 NID2 NIF3L1 NIFK NIN NINJ1 NINL NIP7 NIPA1 NIPA2 NIPAL1 NIPAL2 NIPAL3 NIPAL4 NIPBL NIPSNAP1 NIPSNAP2 NIPSNAP3A NIPSNAP3B NISCH NIT1 NIT2 NKAIN2 NKAIN4 NKAP
NKAPD1 NKD1 NKG7 NKIRAS1 NKIRAS2 NKRF NKTR NKX2-1 NLE1 NLGN1 NLGN2 NLGN3 NLK NLN NLRC4 NLRC5 NLRP1 NLRP12 NLRP2 NLRP4 NLRP5 NLRX1 NMB NMD3 NME1
NME1-NME2 NME3 NME4 NME5 NME6 NME7 NMI NMNAT1 NMNAT2 NMNAT3 NMRAL1 NMRK1 NMS NMT1 NMT2 NMU NMUR1 NNAT NNMT NNT NOA1 NOAZFP NOB1 NOC2L NOC3L
NOC4L NOCT NOD1 NOG NOL10 NOL11 NOL12 NOL3 NOL4 NOL4L NOL6 NOL7 NOL8 NOL9 NOLC1 NOM1 NOMO1 NOMO2 NOMO3 NONO NOP10 NOP14 NOP16 NOP2 NOP53
NOP56 NOP58 NOP9 NOPCHAP1 NOS2 NOS3 NOSIP NOSTRIN NOTCH1 NOTCH2 NOTCH2NLA NOTCH3 NOTCH4 NOTUM NOVA1 NOVA2 NOXA1 NOXRED1 NPAS2 NPAS3 NPAT NPB NPC1 NPC2 NPDC1
NPEPL1 NPEPPS NPHP1 NPHP3 NPHP4 NPHS1 NPIPA1 NPIPA3 NPIPB3 NPIPB7 NPL NPLOC4 NPM1 NPM2 NPM3 NPNT NPPA NPR1 NPR2 NPR3 NPRL2 NPRL3 NPTN NPTXR NPY1R
NQO1 NQO2 NR1D1 NR1D2 NR1H2 NR1H3 NR2C1 NR2C2 NR2C2AP NR2F1 NR2F2 NR2F6 NR3C1 NR3C2 NR4A1 NR4A2 NR4A3 NR6A1 NRARP NRAS NRBF2 NRBP1 NRBP2 NRCAM NRDC
NRDE2 NREP NRF1 NRG1 NRGN NRIP1 NRIP2 NRK NRL NRN1 NRP1 NRP2 NRSN2 NRXN2 NSA2 NSD1 NSD2 NSD3 NSDHL NSF NSFL1C NSL1 NSMAF NSMCE1 NSMCE2
NSMCE3 NSMCE4A NSMF NSRP1 NSUN2 NSUN3 NSUN4 NSUN5 NSUN6 NSUN7 NT5C NT5C1B NT5C2 NT5C3A NT5C3B NT5DC1 NT5DC2 NT5DC3 NT5E NT5M NTAN1 NTAQ1 NTF4 NTHL1 NTMT1
NTMT2 NTN4 NTPCR NTRK1 NTRK2 NTRK3 NUAK1 NUAK2 NUB1 NUBP1 NUBP2 NUBPL NUCB1 NUCB2 NUCKS1 NUCLEOLIN NUDC NUDCD1 NUDCD2 NUDCD3 NUDT1 NUDT12 NUDT13 NUDT14 NUDT15
NUDT16 NUDT16L1 NUDT17 NUDT18 NUDT19 NUDT2 NUDT21 NUDT22 NUDT3 NUDT4 NUDT5 NUDT6 NUDT7 NUDT8 NUDT9 NUF2 NUFIP1 NUFIP2 NUMA1 NUMB NUMBL NUP107 NUP133 NUP153 NUP155
NUP160 NUP188 NUP205 NUP210 NUP210L NUP214 NUP35 NUP37 NUP42 NUP43 NUP50 NUP54 NUP58 NUP62 NUP62CL NUP85 NUP88 NUP93 NUP98 NUPR1 NUS1 NUSAP1 NUTF2 NUTM2D NUTM2F
NVL NXF1 NXF3 NXN NXPE1 NXPE3 NXPH1 NXPH3 NXPH4 NXT1 NXT2 NYAP1 NYAP2 NYNRIN OAF OARD1 OAS1 OAS2 OAS3 OASL OAT OAZ1 OAZ2 OAZ3 OBI1
OBP2A OBSCN OBSCN-AS1 OBSL1 OCA2 OCEL1 OCIAD1 OCIAD2 OCLN OCM OCM2 OCRL OCSTAMP ODAM ODC1 ODF1 ODF2 ODF2L ODR4 OFD1 OGA OGDH OGDHL OGFOD1 OGFOD2
OGFOD3 OGFR OGFRL1 OGG1 OGN OGT OIT3 OLA1 OLAH OLFM1 OLFM2 OLFML1 OLFML2A OLFML2B OLFML3 OMA1 OMD OOSP1 OPA1 OPA3 OPALIN OPCML OPHN1 OPN3 OPRD1
OPTN OR10G3 OR10G7 OR10X1 OR10Z1 OR13C3 OR14K1 OR1S1 OR1S2 OR2A4 OR2A7 OR2AT4 OR2B11 OR2K2 OR2V1 OR2V2 OR2W3 OR4K1 OR51E1 OR51Q1 OR52I2 OR52K1 OR5T3 OR6N2 OR6P1
OR7C2 ORAI1 ORAI2 ORAI3 ORC2 ORC3 ORC4 ORC5 ORM1 ORMDL1 ORMDL2 ORMDL3 OS9 OSBP OSBP2 OSBPL10 OSBPL11 OSBPL1A OSBPL2 OSBPL3 OSBPL5 OSBPL6 OSBPL7 OSBPL8 OSBPL9
OSCP1 OSER1 OSGEP OSGEPL1 OSGIN1 OSGIN2 OSMR OSR2 OSTC OSTF1 OSTM1 OTOF OTOL1 OTOP2 OTOS OTUB1 OTUB2 OTUD1 OTUD3 OTUD4 OTUD5 OTUD6A OTUD6B OTUD7B OTULIN
OTULINL OTX2 OVOL2 OVOL3 OXA1L OXCT1 OXLD1 OXNAD1 OXR1 OXSM OXSR1 P2RX4 P2RX5 P2RX7 P2RY10 P2RY11 P2RY12 P2RY13 P2RY14 P2RY2 P2RY6 P2RY8 P3H1 P3H2 P3H4
P4HA1 P4HA2 P4HA3 P4HB P4HTM PA2G4 PAAF1 PABIR1 PABIR2 PABIR3 PABPC1 PABPC1L PABPC3 PABPC4 PABPC5 PABPN1 PACC1 PACRG PACRGL PACS1 PACS2 PACSIN2 PACSIN3 PADI1 PADI2
PAF1 PAFAH1B1 PAFAH1B2 PAFAH1B3 PAFAH2 PAG1 PAGE3 PAGR1 PAH PAICS PAIP1 PAIP2 PAIP2B PAK1 PAK1IP1 PAK2 PAK3 PAK4 PAK5 PAK6 PALB2 PALD1 PALLD PALM PALM2AKAP2
PALM3 PALMD PALS1 PALS2 PAM PAM16 PAMR1 PAN2 PAN3 PANK1 PANK2 PANK3 PANK4 PANX1 PAOX PAPLN PAPOLA PAPOLG PAPSS1 PAPSS2 PAQR3 PAQR4 PAQR6 PAQR7 PAQR8
PARD3 PARD3B PARD6A PARD6B PARD6G PARK7 PARL PARM1 PARN PARP1 PARP10 PARP11 PARP12 PARP14 PARP16 PARP2 PARP3 PARP4 PARP6 PARP8 PARP9 PARS2 PARVA PARVB PARVG
PASD1 PASK PATJ PATL1 PATZ1 PAWR PAX8 PAXBP1 PAXIP1 PAXX PBDC1 PBLD PBRM1 PBX1 PBX2 PBX3 PBX4 PBXIP1 PC PCBD1 PCBD2 PCBP1 PCBP2 PCBP4 PCCA
PCCB PCDH1 PCDH10 PCDH11X PCDH12 PCDH17 PCDH18 PCDH19 PCDH7 PCDHB10 PCDHB14 PCDHB16 PCDHB2 PCDHB5 PCDHGC4 PCED1A PCED1B PCF11 PCGF1 PCGF2 PCGF3 PCGF5 PCGF6 PCID2 PCIF1
PCK2 PCLAF PCLO PCM1 PCMT1 PCMTD1 PCMTD2 PCNA PCNP PCNT PCNX1 PCNX2 PCNX3 PCNX4 PCOLCE PCOLCE2 PCP4 PCSK2 PCSK4 PCSK5 PCSK7 PCTP PCYOX1 PCYOX1L PCYT1A
PCYT2 PDAP1 PDCD1 PDCD10 PDCD11 PDCD2 PDCD2L PDCD4 PDCD5 PDCD6 PDCD6IP PDCD7 PDCL PDCL2 PDCL3 PDE10A PDE11A PDE12 PDE1A PDE1B PDE1C PDE2A PDE3A PDE4A PDE4B
PDE4D PDE4DIP PDE5A PDE6B PDE6D PDE7A PDE7B PDE8A PDE8B PDE9A PDGFA PDGFB PDGFC PDGFD PDGFRA PDGFRB PDGFRL PDHA1 PDHB PDHX PDIA3 PDIA4 PDIA5 PDIA6 PDIK1L
PDILT PDK1 PDK2 PDK3 PDK4 PDLIM1 PDLIM2 PDLIM3 PDLIM4 PDLIM5 PDLIM7 PDP1 PDP2 PDPK1 PDPN PDPR PDRG1 PDS5A PDS5B PDSS1 PDSS2 PDX1 PDXDC1 PDXK PDXP
PDZD11 PDZD2 PDZD8 PDZD9 PEA15 PEAK1 PEAR1 PEBP1 PEBP4 PECR PEDS1 PEF1 PEG10 PEG3 PELI1 PELI2 PELI3 PELO PELP1 PEMT PEPD PER1 PER2 PER3 PERP
PES1 PET100 PET117 PEX1 PEX10 PEX11A PEX11B PEX11G PEX12 PEX13 PEX14 PEX16 PEX19 PEX2 PEX26 PEX3 PEX39 PEX5 PEX6 PEX7 PF4 PFAS PFDN1 PFDN2 PFDN4
PFDN5 PFDN6 PFKFB2 PFKFB3 PFKFB4 PFKL PFKM PFKP PFN1 PFN2 PFN4 PGAM1 PGAM2 PGAM4 PGAP1 PGAP2 PGAP3 PGAP4 PGAP6 PGBD1 PGBD2 PGBD3 PGBD4 PGBD5 PGC
PGD PGF PGGHG PGGT1B PGK1 PGLS PGLYRP2 PGM1 PGM2 PGM2L1 PGM3 PGM5 PGP PGPEP1 PGR PGRMC1 PGRMC2 PGS1 PHACTR1 PHACTR2 PHACTR4 PHAF1 PHAX PHB1 PHB2
PHC1 PHC2 PHC3 PHETA1 PHETA2 PHF1 PHF10 PHF11 PHF12 PHF13 PHF14 PHF19 PHF2 PHF20 PHF20L1 PHF21A PHF23 PHF24 PHF3 PHF5A PHF6 PHF7 PHF8 PHGDH PHIP
PHKA1 PHKA2 PHKB PHKG2 PHLDA1 PHLDA3 PHLDB1 PHLDB2 PHLDB3 PHLPP1 PHLPP2 PHOSPHO2 PHPT1 PHRF1 PHTF1 PHTF2 PHYH PHYHD1 PHYHIP PHYKPL PI15 PI16 PI4K2B PI4KA PI4KB
PIANP PIAS1 PIAS2 PIAS3 PIAS4 PIBF1 PICALM PICK1 PID1 PIDD1 PIERCE1 PIEZO1 PIGA PIGB PIGC PIGF PIGG PIGH PIGK PIGL PIGM PIGN PIGO PIGP PIGQ
PIGR PIGS PIGT PIGU PIGV PIGW PIGX PIGZ PIH1D1 PIH1D2 PIK3AP1 PIK3C2A PIK3C2B PIK3C3 PIK3CA PIK3CB PIK3CD PIK3IP1 PIK3R1 PIK3R2 PIK3R3 PIK3R4 PIK3R5 PIKFYVE PILRA
PILRB PIM1 PIM2 PIM3 PIN1 PIN4 PINK1 PIP PIP4K2A PIP4K2B PIP4K2C PIP4P1 PIP4P2 PIP5K1A PIP5K1C PIP5KL1 PIPOX PIR PISD PITHD1 PITPNA PITPNB PITPNC1 PITPNM1 PITPNM2
PITPNM3 PITRM1 PITX1 PIWIL3 PIWIL4 PJA1 PJA2 PJVK PKD1 PKD1L1-AS1 PKD2 PKDCC PKHD1L1 PKIA PKIB PKIG PKM PKMYT1 PKN1 PKN2 PKN3 PKNOX1 PKNOX2 PKP2 PKP3
PKP4 PLA1A PLA2G12A PLA2G15 PLA2G1B PLA2G2A PLA2G2C PLA2G3 PLA2G4A PLA2G4C PLA2G4D PLA2G5 PLA2G6 PLA2G7 PLA2R1 PLAA PLAAT1 PLAAT3 PLAAT4 PLAC9 PLAGL1 PLAGL2 PLAT PLAU PLAUR
PLB1 PLBD1 PLBD2 PLCB1 PLCB2 PLCB3 PLCB4 PLCD1 PLCD3 PLCD4 PLCE1 PLCG1 PLCG2 PLCH1 PLCL1 PLCL2 PLCXD1 PLCXD2 PLD1 PLD2 PLD3 PLD6 PLEC PLEK PLEK2
PLEKHA1 PLEKHA2 PLEKHA3 PLEKHA4 PLEKHA5 PLEKHA7 PLEKHA8 PLEKHB1 PLEKHB2 PLEKHD1 PLEKHF1 PLEKHF2 PLEKHG1 PLEKHG2 PLEKHG3 PLEKHG4 PLEKHG4B PLEKHG5 PLEKHG6 PLEKHG7 PLEKHH1 PLEKHH2 PLEKHH3 PLEKHJ1 PLEKHM1
PLEKHM2 PLEKHM3 PLEKHO1 PLEKHO2 PLGLB1 PLGRKT PLIN1 PLIN2 PLIN3 PLIN5 PLK2 PLK3 PLLP PLN PLOD1 PLOD2 PLOD3 PLP1 PLP2 PLPBP PLPP1 PLPP2 PLPP3 PLPP5 PLPP6
PLPP7 PLPPR2 PLRG1 PLS1 PLS3 PLSCR1 PLSCR3 PLSCR4 PLSCR5 PLTP PLVAP PLXDC1 PLXDC2 PLXNA1 PLXNA2 PLXNA3 PLXNA4 PLXNB1 PLXNB2 PLXNC1 PLXND1 PM20D2 PMAIP1 PMEL PMEPA1
PMF1 PML PMM1 PMM2 PMP22 PMPCA PMPCB PMS1 PMS2 PMVK PNISR PNKD PNKP PNLDC1 PNMA1 PNMA2 PNMA3 PNMA6A PNMA8A PNMT PNN PNO1 PNP PNPLA2 PNPLA4
PNPLA5 PNPLA6 PNPLA7 PNPLA8 PNPO PNPT1 PNRC1 PNRC2 POC1B POC5 PODN PODXL PODXL2 POFUT1 POFUT2 POFUT3 POFUT4 POGK POGLUT1 POGLUT2 POGLUT3 POGZ POLA1 POLA2 POLB
POLD1 POLD2 POLD3 POLD4 POLDIP3 POLE POLE3 POLE4 POLG POLH POLI POLK POLL POLM POLR1A POLR1B POLR1C POLR1D POLR1E POLR1F POLR1G POLR2A POLR2B POLR2C POLR2D
POLR2E POLR2F POLR2G POLR2H POLR2I POLR2J POLR2J3 POLR2K POLR2L POLR3A POLR3B POLR3C POLR3D POLR3E POLR3F POLR3GL POLR3H POLR3K POLRMT POM121 POM121C POM121L7P POMGNT1 POMGNT2 POMK
POMP POMT1 POMT2 POMZP3 PON2 PON3 POP1 POP4 POP5 POP7 POPDC1 POPDC2 POPDC3 POR PORCN POSTN POT1 POTEF POTEM POU2AF2 POU2AF3 POU2F1 POU2F3 POU4F3 POU6F1
POU6F2 PP2D1 PPA1 PPA2 PPARA PPARD PPARG PPARGC1A PPAT PPBP PPCDC PPCS PPDPF PPDPFL PPFIA1 PPFIA2 PPFIA3 PPFIBP1 PPFIBP2 PPHLN1 PPIA PPIB PPIC PPID PPIE
PPIF PPIG PPIH PPIL1 PPIL2 PPIL3 PPIL4 PPIL6 PPIP5K1 PPIP5K2 PPL PPM1A PPM1B PPM1D PPM1F PPM1G PPM1H PPM1J PPM1K PPM1L PPM1M PPME1 PPOX PPP1CA PPP1CB
PPP1CC PPP1R10 PPP1R11 PPP1R12A PPP1R12B PPP1R12C PPP1R13B PPP1R13L PPP1R14A PPP1R14B PPP1R14C PPP1R14D PPP1R15A PPP1R15B PPP1R16A PPP1R16B PPP1R1A PPP1R1C PPP1R2 PPP1R21 PPP1R26 PPP1R35 PPP1R37 PPP1R3B PPP1R3C
PPP1R3D PPP1R3E PPP1R3F PPP1R42 PPP1R7 PPP1R8 PPP1R9A PPP2CA PPP2CB PPP2R1A PPP2R1B PPP2R2A PPP2R2B PPP2R2D PPP2R3A PPP2R3B PPP2R3C PPP2R5A PPP2R5B PPP2R5C PPP2R5D PPP2R5E PPP3CA PPP3CB PPP3CC
PPP4C PPP4R1 PPP4R1L PPP4R2 PPP4R3A PPP4R3B PPP5C PPP5D1P PPP6C PPP6R1 PPP6R2 PPP6R3 PPRC1 PPT1 PPT2 PPTC7 PPWD1 PQBP1 PRADC1 PRAF2 PRAG1 PRAM1 PRAMEF12 PRAMEF7 PRAMEF8
PRC1 PRCC PRCD PRCP PRDM1 PRDM10 PRDM11 PRDM15 PRDM16 PRDM2 PRDM4 PRDM5 PRDX1 PRDX2 PRDX3 PRDX4 PRDX5 PRDX6 PREB PRELID1 PRELID2 PRELID3A PRELID3B PRELP PREP
PREPL PREX1 PREX2 PRH2 PRICKLE1 PRICKLE2 PRICKLE3 PRICKLE4 PRIM1 PRIMA1 PRIMPOL PRKAA1 PRKAA2 PRKAB1 PRKAB2 PRKACA PRKACB PRKAG1 PRKAG2 PRKAR1A PRKAR1B PRKAR2A PRKAR2B PRKCA PRKCB
PRKCD PRKCE PRKCH PRKCI PRKCQ PRKCSH PRKCZ PRKD1 PRKD2 PRKD3 PRKG1 PRKN PRKRA PRKRIP1 PRKX PRMT1 PRMT2 PRMT2IP PRMT3 PRMT5 PRMT6 PRMT7 PRMT9 PRNP PRNT
PROCR PRODH PROM1 PROM2 PRORP PROS1 PROSER1 PROSER2 PROSER3 PROX1 PRP4K PRPF18 PRPF19 PRPF3 PRPF31 PRPF38A PRPF38B PRPF39 PRPF4 PRPF40A PRPF40B PRPF6 PRPF8 PRPH2 PRPS1
PRPS2 PRPSAP1 PRPSAP2 PRR12 PRR13 PRR14 PRR15L PRR16 PRR23A PRR23B PRR23C PRR29 PRR30 PRR4 PRR5-ARHGAP8 PRR5L PRR7 PRRC1 PRRC2A PRRC2B PRRC2C PRRG1 PRRG2 PRRG4 PRRT1
PRRT2 PRRT3 PRRT4 PRRX1 PRRX2 PRSS1 PRSS16 PRSS21 PRSS22 PRSS23 PRSS27 PRSS3 PRSS42P PRSS48 PRSS50 PRSS54 PRSS8 PRTFDC1 PRTG PRUNE1 PRX PRXL2B PRXL2C PSAP PSAT1
PSD3 PSD4 PSEN1 PSEN2 PSENEN PSG11 PSG3 PSG4 PSG5 PSG6 PSG8 PSG9 PSIP1 PSKH1 PSMA1 PSMA2 PSMA3 PSMA4 PSMA5 PSMA6 PSMA7 PSMB1 PSMB10 PSMB11 PSMB2
PSMB3 PSMB4 PSMB5 PSMB6 PSMB7 PSMC1 PSMC2 PSMC3 PSMC3IP PSMC4 PSMC5 PSMC6 PSMD1 PSMD10 PSMD11 PSMD12 PSMD13 PSMD14 PSMD2 PSMD3 PSMD4 PSMD5 PSMD6 PSMD7 PSMD8
PSMD9 PSME1 PSME2 PSME3 PSME3IP1 PSME4 PSMF1 PSMG1 PSMG2 PSMG3 PSMG4 PSPC1 PSPH PSPN PSRC1 PSTK PSTPIP1 PTAFR PTAR1 PTBP1 PTBP2 PTBP3 PTCD2 PTCD3 PTCH1
PTCHD1 PTCHD3 PTDSS1 PTDSS2 PTEN PTER PTGDS PTGER3 PTGER4 PTGES2 PTGES3 PTGFRN PTGIS PTGR1 PTGR2 PTGR3 PTGS1 PTGS2 PTH PTK2 PTK2B PTK6 PTK7 PTMA PTMS
PTN PTOV1 PTP4A1 PTP4A2 PTP4A3 PTPA PTPDC1 PTPMT1 PTPN1 PTPN11 PTPN12 PTPN13 PTPN14 PTPN18 PTPN2 PTPN20 PTPN21 PTPN22 PTPN23 PTPN3 PTPN4 PTPN5 PTPN6 PTPN7 PTPN9
PTPRA PTPRB PTPRC PTPRD PTPRE PTPRF PTPRG PTPRJ PTPRK PTPRM PTPRN2 PTPRQ PTPRR PTPRS PTPRU PTRH1 PTRH2 PTRHD1 PTS PTTG1 PTTG1IP PUDP PUF60 PUM1 PUM2
PUM3 PURA PURB PUS1 PUS10 PUS3 PUS7 PUS7L PUSL1 PVR PVRIG PWP1 PWP2 PWWP2A PWWP3B PXDC1 PXDN PXDNL PXK PXMP2 PXMP4 PXN PXYLP1 PYCARD PYCR1
PYCR2 PYCR3 PYGB PYGL PYGM PYGO1 PYGO2 PYM1 PYROXD1 PYROXD2 PYURF PZP Q6ZRK0 Q86TS6 Q9H388 Q9HAZ8 Q9P1G6 QARS QDPR QKI QNG1 QPCT QPCTL QPRT QRFPR
QRICH1 QRICH2 QRSL1 QSER1 QSOX1 QSOX2 QTGAL QTMAN QTRT1 QTRT2 R3HCC1 R3HCC1L R3HDM1 R3HDM2 R3HDM4 RAB10 RAB11A RAB11B RAB11FIP1 RAB11FIP2 RAB11FIP3 RAB11FIP4 RAB11FIP5 RAB12 RAB13
RAB14 RAB15 RAB17 RAB18 RAB19 RAB1A RAB1B RAB20 RAB21 RAB22A RAB23 RAB24 RAB25 RAB27A RAB27B RAB28 RAB29 RAB2A RAB2B RAB30 RAB31 RAB32 RAB33B RAB34 RAB35
RAB36 RAB38 RAB39B RAB3A RAB3D RAB3GAP1 RAB3GAP2 RAB3IL1 RAB3IP RAB40B RAB40C RAB41 RAB4A RAB4B RAB4BP RAB5A RAB5B RAB5C RAB5IF RAB6A RAB6B RAB6C RAB7A RAB8A RAB8B
RAB9A RAB9B RABAC1 RABEP1 RABEP2 RABEPK RABGAP1 RABGAP1L RABGGTA RABGGTB RABIF RABL2A RABL3 RABL6 RAC1 RAC2 RAC3 RACGAP1 RACK1 RAD1 RAD17 RAD18 RAD21 RAD23A RAD23B
RAD50 RAD51AP1 RAD51B RAD51C RAD51D RAD52 RAD54B RAD54L RAD54L2 RAD9A RADX RAE1 RAF1 RAG1 RAG2 RAI1 RAI14 RAI2 RALA RALB RALBP1 RALGAPA1 RALGAPA2 RALGAPB RALGDS
RALGPS1 RALGPS2 RALY RAMAC RAMP1 RAMP2 RAMP3 RAN RANBP1 RANBP10 RANBP17 RANBP2 RANBP3 RANBP6 RANBP9 RANGAP1 RANGRF RAP1A RAP1B RAP1GAP RAP1GAP2 RAP1GDS1 RAP2A RAP2B RAP2C
RAPGEF1 RAPGEF2 RAPGEF3 RAPGEF4 RAPGEF5 RAPGEFL1 RAPH1 RAPSN RARA RARB RARG RARRES1 RARRES2 RARS1 RARS2 RASA1 RASA2 RASA3 RASA4 RASA4B RASAL1 RASAL2 RASAL3 RASD1 RASEF
RASGEF1B RASGRF2 RASGRP2 RASGRP3 RASGRP4 RASIP1 RASL11A RASL12 RASSF1 RASSF2 RASSF3 RASSF4 RASSF5 RASSF6 RASSF7 RASSF8 RASSF9 RAVER1 RAVER2 RB1 RB1CC1 RBAK RBBP4 RBBP5 RBBP6
RBBP7 RBBP8 RBBP8NL RBBP9 RBCK1 RBFA RBFOX2 RBIS RBKS RBL1 RBL2 RBM10 RBM11 RBM12 RBM12B RBM12B-AS1 RBM14 RBM15 RBM15B RBM17 RBM18 RBM19 RBM20 RBM22 RBM23
RBM25 RBM26 RBM27 RBM28 RBM3 RBM33 RBM34 RBM38 RBM39 RBM41 RBM42 RBM43 RBM45 RBM47 RBM48 RBM4B RBM5 RBM6 RBM7 RBM8A RBMS1 RBMS2 RBMS3 RBMX2 RBMXL1
RBMXL2 RBMXL3 RBP1 RBP4 RBP5 RBP7 RBPJ RBPMS RBPMS2 RBSN RC3H1 RC3H2 RCAN1 RCAN2 RCAN3 RCBTB1 RCBTB2 RCC1 RCC1L RCC2 RCCD1 RCE1 RCHY1 RCL1 RCN1
RCN2 RCN3 RCOR1 RCOR2 RCOR3 RCSD1 RDH10 RDH11 RDH12 RDH13 RDH14 RDH16 RDH5 RDX REC114 REC8 RECK RECQL RECQL5 REDIC1 REEP3 REEP4 REEP5 REEP6 REG3G
REL RELA RELB RELCH RELL1 RELL2 RELN REM1 REN RENBP REPIN1 REPS1 REPS2 RER1 RERE RERG RERGL RESF1 REST RETNLB RETREG1 RETREG2 RETREG3 RETSAT REV1
REV3L REX1BD REXO1 REXO2 REXO4 RFC1 RFC2 RFC3 RFC4 RFC5 RFESD RFFL RFK RFLNB RFNG RFPL4A RFT1 RFTN1 RFTN2 RFWD3 RFX1 RFX2 RFX3 RFX5 RFX7
RFXANK RFXAP RGCC RGL1 RGL2 RGL3 RGL4 RGMA RGMB RGN RGP1 RGPD1 RGPD3 RGPD4 RGPD6 RGPD8 RGS1 RGS10 RGS12 RGS14 RGS16 RGS17 RGS18 RGS19 RGS2
RGS20 RGS22 RGS3 RGS4 RGS5 RGS6 RGS7BP RGS8 RGS9BP RHBDD1 RHBDD2 RHBDD3 RHBDF1 RHBDF2 RHBDL2 RHCE RHD RHEB RHEBL1 RHEX RHNO1 RHOA RHOB RHOBTB1 RHOBTB2
RHOBTB3 RHOC RHOD RHOF RHOG RHOJ RHOQ RHOT1 RHOT2 RHOU RHOXF1 RHPN1 RHPN2 RIBC1 RIC1 RIC3 RIC8A RIC8B RICTOR RIDA RIF1 RIGI RILP RILPL1 RILPL2
RIMBP2 RIMKLB RIMOC1 RIMS1 RIMS2 RIMS3 RIMS4 RIN2 RIN3 RING1 RINL RINT1 RIOK1 RIOK2 RIOK3 RIOX2 RIPK1 RIPK2 RIPK3 RIPK4 RIPOR1 RIPOR2 RIPOR3 RIPPLY3 RIT1
RITA1 RLF RLIG1 RLIM RMC1 RMDN1 RMDN2 RMDN3 RMI1 RMI2 RMND1 RMND5A RMND5B RMP64 RNASE1 RNASE6 RNASE9 RNASEH1 RNASEH2A RNASEH2B RNASEH2C RNASEK RNASEK-C17orf49 RNASEL RND1
RND2 RND3 RNF10 RNF103 RNF11 RNF111 RNF112 RNF113A RNF114 RNF115 RNF121 RNF122 RNF123 RNF125 RNF126 RNF128 RNF13 RNF130 RNF133 RNF135 RNF138 RNF139 RNF14 RNF141 RNF144A
RNF144B RNF145 RNF146 RNF149 RNF150 RNF151 RNF152 RNF157 RNF166 RNF167 RNF168 RNF169 RNF170 RNF175 RNF180 RNF181 RNF185 RNF187 RNF19A RNF19B RNF2 RNF20 RNF207 RNF212 RNF213
RNF214 RNF215 RNF216 RNF217 RNF220 RNF24 RNF25 RNF26 RNF31 RNF32 RNF32-DT RNF34 RNF38 RNF4 RNF40 RNF41 RNF43 RNF44 RNF5 RNF6 RNF7 RNF8 RNFT1 RNFT2 RNGTT
RNH1 RNLS RNMT RNPC3 RNPEP RNPEPL1 RNPS1 RO60 ROBO1 ROBO3 ROBO4 ROCK1 ROCK2 ROGDI ROM1 ROMO1 ROPN1B ROPN1L ROR1 ROR2 RORA RORC RP1-241P17 RP2 RP9
RPA1 RPA2 RPA3 RPAIN RPAP1 RPAP2 RPAP3 RPE RPF1 RPF2 RPGR RPGRIP1L RPH3AL RPIA RPL10 RPL10A RPL11 RPL12 RPL13 RPL13A RPL14 RPL15 RPL17-C18orf32 RPL18 RPL18A
RPL19 RPL21 RPL22 RPL22L1 RPL23 RPL23A RPL24 RPL26 RPL26L1 RPL27 RPL27A RPL28 RPL29 RPL3 RPL30 RPL31 RPL32 RPL34 RPL35 RPL35A RPL36 RPL36A RPL36AL RPL37 RPL37A
RPL38 RPL39 RPL39L RPL4 RPL41 RPL5 RPL6 RPL7 RPL7A RPL7L1 RPL8 RPL9 RPLP0 RPLP1 RPLP2 RPN1 RPN2 RPP14 RPP21 RPP25 RPP25L RPP30 RPP38 RPP40 RPRD1A
RPRD1B RPRD2 RPS10 RPS11 RPS12 RPS13 RPS14 RPS15 RPS15A RPS16 RPS17 RPS18 RPS19 RPS19BP1 RPS2 RPS20 RPS21 RPS23 RPS24 RPS25 RPS26 RPS27 RPS27A RPS27L RPS28
RPS29 RPS3 RPS3A RPS4X RPS4Y1 RPS5 RPS6 RPS6KA1 RPS6KA2 RPS6KA3 RPS6KA4 RPS6KA5 RPS6KA6 RPS6KB1 RPS6KB2 RPS6KC1 RPS6KL1 RPS7 RPS8 RPS9 RPSA RPSA2 RPTOR RPUSD1 RPUSD2
RPUSD3 RPUSD4 RRAD RRAGA RRAGB RRAGC RRAGD RRAS RRAS2 RRBP1 RREB1 RRM1 RRM2 RRM2B RRN3 RRP1 RRP12 RRP15 RRP1B RRP36 RRP7A RRP8 RRP9 RRS1 RSAD1
RSAD2 RSBN1 RSBN1L RSF1 RSKR RSL1D1 RSL24D1 RSPH1 RSPH10B RSPH10B2 RSPH3 RSPH4A RSPH6A RSPO2 RSPRY1 RSRC1 RSRC2 RSRP1 RSU1 RTBDN RTCA RTCB RTF1 RTF2 RTKN
RTKN2 RTL10 RTL4 RTL5 RTL6 RTL8A RTL8B RTL8C RTL9 RTN1 RTN2 RTN3 RTN4 RTN4IP1 RTN4RL2 RTRAF RTTN RUBCN RUBCNL RUFY1 RUFY2 RUFY3 RUNDC1 RUNDC3A RUNDC3B
RUNX1 RUNX1T1 RUNX2 RUSC1 RUSC2 RUSF1 RUVBL1 RUVBL2 RWDD1 RWDD2A RWDD2B RWDD3 RWDD4 RXFP1 RXRA RXRB RXYLT1 RYBP RYK RYR2 S100A1 S100A10 S100A11 S100A13 S100A14
S100A16 S100A2 S100A4 S100A5 S100A6 S100A8 S100A9 S100PBP S1PR1 S1PR3 SAA1 SAAL1 SACK1A SACK1B SACK1E SACK1F SACK1G SACK1H SACM1L SAE1 SAFB SAFB2 SAGE1 SALL1 SALL2
SALL4 SAMD1 SAMD10 SAMD11 SAMD12 SAMD13 SAMD15 SAMD3 SAMD4A SAMD4B SAMD5 SAMD8 SAMD9 SAMD9L SAMHD1 SAMM50 SAMTOR SANBR SAP130 SAP18 SAP30 SAP30BP SAP30L SAPCD1 SAR1A
SAR1B SARAF SARNP SARS1 SARS2 SART1 SART3 SASH1 SASH3 SASS6 SAT1 SAT2 SATB1 SATL1 SAV1 SAXO2 SAXO6 SAYSD1 SBDS SBF1 SBF2 SBK1 SBK2 SBNO1 SBNO2
SBSPON SC5D SCAF1 SCAF11 SCAF4 SCAF8 SCAI SCAMP2 SCAMP3 SCAMP4 SCAMP5 SCAND1 SCAND3 SCAP SCAPER SCARA3 SCARA5 SCARB1 SCARB2 SCARF1 SCCPDH SCD SCD5 SCEL SCFD1
SCFD2 SCG3 SCG5 SCGB1C1 SCGB2A1 SCGB2A2 SCIN SCLT1 SCLY SCMH1 SCML1 SCML2 SCN10A SCN11A SCN1B SCN3B SCN4A SCN4B SCNM1 SCNN1A SCNN1B SCNN1D SCNN1G SCO1 SCO2
SCOC SCP2 SCP2D1-AS1 SCPEP1 SCRIB SCRN1 SCRN2 SCRN3 SCUBE1 SCUBE2 SCUBE3 SCYL1 SCYL2 SCYL3 SDAD1 SDC1 SDC2 SDC3 SDC4 SDCBP SDCBP2 SDCCAG8 SDE2 SDF2 SDF2L1
SDF4 SDHA SDHAF1 SDHAF2 SDHAF3 SDHAF4 SDHB SDHC SDHD SDK2 SDR39U1 SDR42E1 SDR9C7 SDSL SEC11A SEC11C SEC13 SEC14L1 SEC16A SEC16B SEC22A SEC22C SEC23A SEC23B SEC23IP
SEC24A SEC24B SEC24C SEC24D SEC31A SEC31B SEC61A1 SEC61A2 SEC61B SEC61G SEC62 SEC63 SECISBP2 SECISBP2L SECTM1 SEH1L SEL1L SEL1L3 SELE SELENBP1 SELENOF SELENOH SELENOI SELENOK SELENOM
SELENON SELENOO SELENOS SELENOT SELENOV SELENOW SELL SELP SELPLG SEM1 SEMA3A SEMA3C SEMA3D SEMA3E SEMA3F SEMA3G SEMA4A SEMA4B SEMA4C SEMA4D SEMA4F SEMA4G SEMA5A SEMA5B SEMA6A
SEMA6B SEMA6D SENP1 SENP2 SENP3 SENP5 SENP6 SENP7 SENP8 SEPHS1 SEPHS2 SEPSECS SEPTIN1 SEPTIN10 SEPTIN11 SEPTIN2 SEPTIN3 SEPTIN4 SEPTIN5 SEPTIN6 SEPTIN7 SEPTIN8 SEPTIN9 SERAC1 SERBP1
SERF1A SERF1B SERGEF SERHL2 SERINC1 SERINC2 SERINC3 SERINC4 SERINC5 SERP1 SERP2 SERPINA1 SERPINA3 SERPINB1 SERPINB10 SERPINB12 SERPINB6 SERPINB8 SERPINB9 SERPINE1 SERPINE2 SERPINF1 SERPING1 SERPINH1 SERPINI1
SERTAD1 SERTAD2 SERTAD3 SERTAD4 SERTM1 SESN1 SESN2 SESN3 SESTD1 SET SETBP1 SETD1A SETD1B SETD2 SETD3 SETD4 SETD5 SETD6 SETD7 SETD9 SETDB1 SETDB2 SETMAR SETX SF1
SF3A1 SF3A2 SF3A3 SF3B1 SF3B2 SF3B3 SF3B4 SF3B5 SF3B6 SFI1 SFMBT1 SFMBT2 SFPQ SFR1 SFRP1 SFRP2 SFRP4 SFRP5 SFSWAP SFT2D1 SFT2D2 SFT2D3 SFTA3 SFTPA1 SFTPB
SFTPC SFTPD SFXN1 SFXN2 SFXN3 SFXN4 SFXN5 SGCB SGCD SGCE SGCZ SGF29 SGIP1 SGK1 SGK2 SGMS1 SGMS2 SGO2 SGPL1 SGPP1 SGPP2 SGSH SGSM2 SGSM3 SGTA
SGTB SH2B1 SH2B2 SH2B3 SH2D1B SH2D3A SH2D3C SH2D4A SH2D5 SH2D6 SH3BGR SH3BGRL SH3BGRL2 SH3BGRL3 SH3BP2 SH3BP4 SH3BP5 SH3BP5L SH3D19 SH3GL1 SH3GLB1 SH3GLB2 SH3KBP1 SH3PXD2A SH3PXD2B
SH3RF1 SH3RF2 SH3RF3 SH3TC1 SH3TC2 SH3YL1 SHANK1 SHANK2 SHANK3 SHARPIN SHB SHC1 SHC2 SHD SHE SHF SHFL SHISA2 SHISA3 SHISA4 SHISA5 SHISA9 SHISAL2B SHKBP1 SHLD1
SHLD2 SHMT1 SHMT2 SHOC1 SHOC2 SHPK SHPRH SHQ1 SHROOM1 SHROOM3 SHROOM4 SHTN1 SIAE SIAH1 SIAH2 SIDT2 SIGIRR SIGLEC10 SIGLEC5 SIGMAR1 SIK1 SIK2 SIK3 SIKE1 SIL1
SIMC1 SIN3A SIN3B SINHCAF SIPA1 SIPA1L1 SIPA1L2 SIPA1L3 SIRAL1 SIRAL2 SIRPA SIRPD SIRT1 SIRT2 SIRT3 SIRT4 SIRT5 SIRT6 SIRT7 SIVA1 SIX6 SKA2 SKA3 SKAP2 SKI
SKIC3 SKIC8 SKIL SKP1 SKP2 SLA SLAIN1 SLAIN2 SLAMF1 SLAMF7 SLAMF8 SLAMF9 SLBP SLC10A3 SLC10A6 SLC10A7 SLC11A1 SLC11A2 SLC12A2 SLC12A4 SLC12A6 SLC12A7 SLC12A8 SLC12A9 SLC13A1
